GO term: tRNA wobble cytosine modification
Species: Gallus gallus
Database: Gene Ontology annotations
Description: The process in which a cytosine at position 34 of a tRNA is post-transcriptionally modified. The wobble nucleoside of the tRNA sequence  (position 34) corresponds to the first position of the anticodon.
Identifier: GO:0002101
Parent terms: is a tRNA wobble base modification
Child terms with annotated genes: tRNA wobble base cytosine methylation (2)
Aspect: biological process
Evidence codes: IBA biological aspect of ancestor; IEA electronic annotation

Genes annotated directly (2):
- ALKBH1 (alkB homolog 1, histone H2A dioxygenase): involved in, IEA
- NAT10 (N-acetyltransferase 10): involved in, IBA

Further genes annotated to more specific terms (2):
NSUN2, NSUN3
